# lateral mesoderm development

Organism: Mus musculus
Source: Gene Ontology annotations
Aspect: biological process
Evidence codes: IGI genetic interaction; IMP mutant phenotype

The process whose specific outcome is the progression of the lateral mesoderm over time, from its formation to the mature structure.

Genes annotated directly (5):
- Bmpr1a (bone morphogenetic protein receptor, type 1A): acts upstream of or within, IMP PMID:16943278
- Mesp1 (mesoderm posterior 1): involved in, IMP PMID:10393122
- Tead1 (TEA domain family member 1): acts upstream of or within, IGI with Yap1 (results in development of lateral plate mesoderm) PMID:18332127; IGI with Tead2 (results in development of lateral plate mesoderm) PMID:18332127
- Tead2 (TEA domain family member 2): acts upstream of or within, IGI with Tead1 (results in development of lateral plate mesoderm) PMID:18332127; IGI with Yap1 (results in development of lateral plate mesoderm) PMID:18332127
- Yap1 (yes-associated protein 1): acts upstream of or within, IGI with Tead1 (results in development of lateral plate mesoderm) PMID:18332127; IGI with Tead2 (results in development of lateral plate mesoderm) PMID:18332127

Further genes annotated to more specific terms (8):
- Cited2 (Cbp/p300-interacting transactivator, with Glu/Asp-rich carboxy-terminal domain, 2)
- Dand5 (DAN domain family member 5, BMP antagonist)
- Foxf1 (forkhead box F1)
- Nodal (nodal growth differentiation factor)
- Shh (sonic hedgehog signaling molecule)
- Smad2 (SMAD family member 2)
- Smo (smoothened, frizzled class receptor)
- Taf10 (TATA-box binding protein associated factor 10)

Identifier: GO:0048368
Synonyms: lateral plate mesoderm development
Parent terms: is a mesoderm development; is a mesenchyme development
Child terms with annotated genes: determination of left/right asymmetry in lateral mesoderm (6); lateral mesoderm morphogenesis (2)
